DG(18:3(9Z,12Z,15Z)/20:5(5Z,8Z,11Z,14Z,17Z)/0:0)
Homo sapiens, Harmonizome dataset HMDB Metabolites of Enzymes

Link: http://www.hmdb.ca/metabolites/HMDB07317
Set type: metabolite
Association: protein-metabolite associations by manual literature curation
Measurement: association by literature curation

Genes (120):
DGKK PRKCA PRKD1 MOGAT2 LIPF GMIP PLCE1 AWAT1 PRKCZ BRAF DGKI PRKCH VAV3 PLCB3 CHN2 DAGLB PLCZ1 DGKQ PRKCB TRPC6 PLCG2 ARHGAP45 PRKCD PLCB1 DGKG
DGKH PNPLA3 PLCG1 PRKCI SGMS2 CEL RACGAP1 CDC42BPG ARAF DGKB SNTG1 RASSF5 MYO9B PLEKHM3 PNLIPRP2 RASGRP1 PRKCE PLPP2 CHN1 RAPGEF2 UNC13A STAC2 PLCB2 PNLIPRP1 PLCD3
PLEKHM1P1 CDC42BPB PRKCQ PRKD2 KSR2 PNLIPRP3 UNC13C SGMS1 VAV2 RASGRP3 PLCB4 DEF8 LIPC PDZD8 MOGAT3 PNPLA2 LIPE CIT PNPLA4 RASSF1 TNS2 MOGAT1 TRPC3 ARHGEF28 CHPT1
STAC LIPG DGKA STAC3 MYO9A RAF1 PITPNM1 ARHGAP29 KSR1 PCYT1A ROCK2 DGAT1 AGK CDC42BPA PNLIP UNC13B AWAT2 TRPC7 PLCD4 RASGRP2 DGAT2L6 VAV1 GAL3ST1 RASGRP4 PRKD3
PRKCG DAGLA ARHGEF2 DGAT2 PLEKHM1 CDIPT PLCD1 CDS1 DGKD DGKZ LPL DGKE PLPP1 CDS2 PLPP3 PGS1 AKAP13 ROCK1 PLCH2 PLCH1
